Organism: Drosophila melanogaster
Source: Gene Ontology annotations
Aspect: cellular component
Evidence codes: IBA biological aspect of ancestor; IDA direct assay; IEA electronic annotation; IPI physical interaction; ISS sequence or structural similarity; NAS non-traceable author statement; TAS traceable author statement

Genes annotated directly (33):
- barr (barren): located in, IDA PMID:17318635
- chb (chromosome bows): located in, IDA PMID:10899121
- Su(var)205 (Suppressor of variegation 205): located in, NAS PMID:12771122
- HP6 (Heterochromatin protein 6): located in, IDA PMID:23744945
- solo (sisters on the loose): located in, IDA PMID:20142422; IDA PMID:23874232; IEA
- CycB (Cyclin B): located in, TAS PMID:14616073
- borr (borealin-related): is active in, IBA | located in, IEA
- Cenp-C (Centromeric protein-C): located in, IDA PMID:16140985; IDA PMID:25562660
- prod (proliferation disrupter): located in, IDA PMID:11483958
- Hmr (Hybrid male rescue): located in, IDA PMID:24239514
- mam (mastermind): is active in, IBA
- Pp4-19C (Protein phosphatase 19C): located in, IPI with Cenp-C PMID:25562660
- Noa36 (Noa36): located in, ISS
- mu2 (mutator 2): located in, IDA PMID:25934801
- Det (Deterin): located in, IDA PMID:24255106; IEA
- Incenp (Inner centromere protein): located in, IDA PMID:16824953; IDA PMID:20862486
- PPP4R2r (Protein phosphatase 4 regulatory subunit 2-related protein): located in, IPI with Cenp-C PMID:25562660
- Su(var)3-9 (Suppressor of variegation 3-9): located in, TAS PMID:12815720; IEA
- cav (caravaggio): located in, IDA PMID:12417578
- aurB (aurora B): located in, IDA PMID:11266459; IDA PMID:20862486
- cal1 (chromosome alignment defect 1): located in, IDA PMID:20940262
- XNP (XNP): colocalizes with, IDA PMID:18461125
- Mis12 (Mis12): located in, IDA PMID:20980244
- Klp10A (Kinesin-like protein at 10A): located in, IDA PMID:15958489; IDA PMID:18250200; IEA
- Cap-D3 (Chromosome associated protein D3): colocalizes with, IDA PMID:15923665
- Spt6 (Spt6): located in, IDA PMID:32522980
- flfl (falafel): located in, IPI with Cenp-C PMID:25562660
- Cap-G (Chromosome associated protein G): colocalizes with, IDA PMID:23637630
- sunn (sisters unbound): located in, IDA PMID:25194162
- CG11788 (uncharacterized protein): is active in, IBA
- mei-S332 (meiotic from via Salaria 332): located in, IDA PMID:20862486; IDA PMID:25081981; IDA PMID:7585942; IEA
- cid (centromere identifier): located in, IDA PMID:21060784; IDA PMID:26586808; IDA PMID:32522980
- aust (australin): is active in, IBA | located in, IEA

Genes annotated directly: located in, IEA (10):
- coil (coilin)
- dgt5 (dim gamma-tubulin 5)
- dgt6 (dim gamma-tubulin 6)
- Klp59C (Kinesin-like protein at 59C)
- Nuf2 (Nuf2)
- Orc2 (Origin recognition complex subunit 2)
- ord (orientation disruptor)
- SMC3 (Structural maintenance of chromosomes 3)
- wrd (well-rounded)
- Zw10 (Zeste-white 10)

Further genes annotated to more specific terms (60):
ADD1, Atf-2, aurA, Boh1, Boh2, Bub1, Bub3, BubR1, Cap-D2, CG10053, CG42399, CG8289, Chro, CLIP-190, cmet, DCTN1-p150, Dhc64C, Dred, fzy, His3.3A, His3.3B, HP1b, HP1c, HP1e, Kebab,
Klp67A, Kmn1, Kmn2, Lhr, Lis-1, lwr, Mad1, mad2, MED17, MED26, Mps1, msps, Ndc80, Nnf1a, Nnf1b, NSD, nsl1, nudE, Oxp, polo, rhi, rod, SA1, Sgt1, Spc105R,
Spc25, Spindly, ssep, Su(var)3-7, Sumo, SuUR, Trl, vtd, yem, Zwilch

GO term: chromosome, centromeric region
The region of a chromosome that includes the centromeric DNA and associated proteins. In monocentric chromosomes, this region corresponds to a single area of the chromosome, whereas in holocentric chromosomes, it is evenly distributed along the chromosome.
Identifier: GO:0000775
Synonyms: centromere complex; chromosome, centric region
Parent terms: is a chromosomal region
Child terms with annotated genes: condensed chromosome, centromeric region (57); pericentric heterochromatin (28); chromosome, centromeric core domain (1)
